PMC3121540__F4
Homo sapiens, Harmonizome dataset PFOCR Pathway Figure Associations 2024

A gene network shows that mRNA levels of PDGFR and ECM-related genes are significantly correlated in human breast cancer (Pathway Figure Optical Character Recognition, )

Study: PMC3121540
Link: https://pfocr.wikipathways.org/figures/PMC3121540__F4.html
Set type: pathway
Association: protein-pathway associations extracted from figures in published literature
Measurement: association by literature curation

Genes (8):
- BGN (biglycan)
- DCN (decorin)
- FBN1 (fibrillin 1)
- LOX (lysyl oxidase)
- LUM (lumican)
- MFAP2 (microfibril associated protein 2)
- MMP2 (matrix metallopeptidase 2)
- SPARC (secreted protein acidic and cysteine rich)
